Organism: Mus musculus
Source: Mouse Genome Informatics, Mammalian Phenotype annotations of single-gene genotypes

Genes whose perturbation gives this phenotype (25):
- Oxt (oxytocin): Oxt<tm1Zuk>/Oxt<tm1Zuk> PMID:16249339
- Chst1 (carbohydrate sulfotransferase 1): Chst1<tm1(KOMP)Vlcg>/Chst1<tm1(KOMP)Vlcg> PMID:23254996
- Syn2 (synapsin II): Syn2<tm1Pggd>/Syn2<tm1Pggd> PMID:23280234
- nv (Nijmegen waltzer): nv/nv PMID:6062374
- Cnr1 (cannabinoid receptor 1): Cnr1<tm1Map>/Cnr1<tm1Map> PMID:11823890
- Npy4r (neuropeptide Y receptor Y4): Npy4r<tm1.1Hhz>/Npy4r<tm1.1Hhz> PMID:12000791
- Hnmt (histamine N-methyltransferase): Hnmt<tm1a(KOMP)Wtsi>/Hnmt<tm1a(KOMP)Wtsi> PMID:29162912
- Fev (FEV transcription factor, ETS family member): Fev<tm1Esd>/Fev<tm1Esd> PMID:12546819
- Oxtr (oxytocin receptor): Oxtr<tm1.1Knis>/Oxtr<tm1.1Knis> PMID:16249339
- Camk2a (calcium/calmodulin-dependent protein kinase II alpha): Camk2a<tm1Sva>/Camk2a<+> PMID:18803808
- Nr2e1 (nuclear receptor subfamily 2, group E, member 1): Nr2e1<frc>/Nr2e1<frc> PMID:11997145
- Ciz1 (CDKN1A interacting zinc finger protein 1): Ciz1<Gt(IST13830B6)Tigm>/Ciz1<Gt(IST13830B6)Tigm> PMID:27163549
- Fmr1 (fragile X messenger ribonucleoprotein 1): Fmr1<tm1Cgr>/Y PMID:21364941
- Htt (huntingtin): Htt<tm1.1Pfs>/Htt<+> PMID:10196365; Htt<tm2.1Pfs>/Htt<+> PMID:10196365
- Cacng8 (calcium channel, voltage-dependent, gamma subunit 8): Cacng8<tm1Ran>/Cacng8<tm1Ran> PMID:34099816; Cacng8<tm1Ran>/Cacng8<+> PMID:34099816
- Shank3 (SH3 and multiple ankyrin repeat domains 3): Shank3<tm1.1Pfw>/Shank3<+>; Shank3<tm3.1Gfng>/Shank3<tm3.1Gfng> PMID:26687841; Shank3<tm4.1Gfng>/Shank3<tm4.1Gfng> PMID:26687841
- Pomc (pro-opiomelanocortin-alpha): Pomc<tm1Low>/Pomc<tm1Low> PMID:12834911
- Dlgap2 (DLG associated protein 2): Dlgap2<tm1.1Ssfg>/Dlgap2<tm1.1Ssfg> PMID:25071926
- Esr1 (estrogen receptor 1 (alpha)): Esr1<tm1.1(cre)And>/Esr1<+> PMID:24739975
- Npy1r (neuropeptide Y receptor Y1): Npy1r<tm1.1Wpg>/Npy1r<tm1.1Wpg> PMID:15314215
- Kdm5c (lysine demethylase 5C): Kdm5c<tm1.2Yshi>/Y PMID:26804915
- Cacna1b (calcium channel, voltage-dependent, N type, alpha 1B subunit): Cacna1b<tm1Hssh>/Cacna1b<tm1Hssh> PMID:19004821
- Lrrc7 (leucine rich repeat containing 7): Lrrc7<tm1.1Mabk>/Lrrc7<tm1.1Mabk> PMID:22072671; Lrrc7<Tg(Myl2-TSPYL)1Sich>/Lrrc7<Tg(Myl2-TSPYL)1Sich> PMID:31582721
- hy1 (hydrocephalus 1): hy1/hy1
- Syn1 (synapsin I): Syn1<tm1Pggd>/Syn1<tm1Pggd> PMID:23280234

Further genes annotated to more specific terms (17):
- Zeb1 (zinc finger E-box binding homeobox 1)
- Esr2 (estrogen receptor 2 (beta))
- Il6 (interleukin 6)
- Nos1 (nitric oxide synthase 1, neuronal)
- Gprasp2 (G protein-coupled receptor associated sorting protein 2)
- Tomt (transmembrane O-methyltransferase)
- Comt (catechol-O-methyltransferase)
- Tph2 (tryptophan hydroxylase 2)
- Gcnt4 (glucosaminyl (N-acetyl) transferase 4, core 2 (beta-1,6-N-acetylglucosaminyltransferase))
- Adora2a (adenosine A2a receptor)
- Grn (granulin)
- Clic5 (chloride intracellular channel 5)
- Maoa (monoamine oxidase A)
- Bdnf (brain derived neurotrophic factor)
- Ptger1 (prostaglandin E receptor 1 (subtype EP1))
- Htr1b (5-hydroxytryptamine (serotonin) receptor 1B)
- Crtc1 (CREB regulated transcription coactivator 1)

Phenotype: increased aggression towards mice
when compared to controls, subjects exhibit greater than the normal level of domineering, assaultive posture and/or hostile physical action toward other mice
Identifier: MP:0001353
Synonyms: aggression to other mice; increased aggression to other mice
Parent terms: is a increased aggression; is a abnormal aggression towards conspecific
Child terms with annotated genes: increased aggression towards male mice (18); increased aggression towards female mice (3)
